Organism: Rattus norvegicus
Source: Rat Genome Database disease ontology annotations
Evidence codes: ISO sequence orthology; ISS sequence or structural similarity

Genes annotated directly (1):
- Musk (muscle associated receptor tyrosine kinase): ISO from OMIM; ISO from ClinVar PMID:15184594; ISS from MouseDO

Disease: congenital myasthenic syndrome 9
A congenital myasthenic syndrome characterized by autosomal recessive inheritance of defects in postsynaptic neuromuscular junctions, reduced miniature endplate potential amplitude, proximal muscle weakness and episodic respiratory insufficiency that has material basis in homozygous or compound heterozygous mutation in the MUSK gene on chromosome 9q31.
Identifier: DOID:0110670
Synonyms: CMS9; congenital myasthenic syndrome 9, associated with acetylcholine receptor deficiency
Parent terms: is a autosomal recessive disease; is a congenital myasthenic syndrome
